Organism: Xenopus tropicalis
Source: Gene Ontology annotations
Aspect: molecular function
Evidence codes: IBA biological aspect of ancestor

Genes annotated directly (1):
- gtf2f1: enables, IBA

GO term: TFIIF-class transcription factor complex binding
Binding to a general RNA polymerase II transcription factor belonging to the TFIIF complex, one of the factors involved in formation of the preinitiation complex (PIC) by RNA polymerase II.
Identifier: GO:0001096
Synonyms: TFIIF-class transcription factor binding
Parent terms: is a RNA polymerase II general transcription initiation factor binding
